# response to epinephrine

Organism: Homo sapiens
Source: Gene Ontology annotations
Aspect: biological process
Evidence codes: IEA electronic annotation

Any process that results in a change in state or activity of a cell or an organism (in terms of movement, secretion, enzyme production, gene expression, etc.) as a result of an epinephrine stimulus. Epinephrine is a catecholamine that has the formula C9H13NO3; it is secreted by the adrenal medulla to act as a hormone, and released by certain neurons to act as a neurotransmitter active in the central nervous system.

Genes annotated directly (3):
- RNLS (renalase, FAD dependent amine oxidase): involved in, IEA
- PENK (proenkephalin): involved in, IEA
- ABL1 (ABL proto-oncogene 1, non-receptor tyrosine kinase): involved in, IEA

Further genes annotated to more specific terms (11):
- ATP2B4 (ATPase plasma membrane Ca2+ transporting 4)
- KCNQ1 (potassium voltage-gated channel subfamily Q member 1)
- PDE4B (phosphodiesterase 4B)
- PDE4D (phosphodiesterase 4D)
- PKLR (pyruvate kinase L/R)
- PRKACA (protein kinase cAMP-activated catalytic subunit alpha)
- RYR2 (ryanodine receptor 2)
- SIRT2 (sirtuin 2)
- SLC9A1 (solute carrier family 9 member A1)
- SNCA (synuclein alpha)
- SRD5A1 (steroid 5 alpha-reductase 1)

Identifier: GO:0071871
Synonyms: response to adrenaline stimulus; response to epinephrine stimulus
Parent terms: is a response to chemical
Child terms with annotated genes: cellular response to epinephrine stimulus (11)
